Compound: Flavopiridol
Species: Homo sapiens
Database: DSigDB
Evidence: kinase inhibitor profiling, Kinome Scan panel

Targets (59):
- ABL1 (ABL proto-oncogene 1, non-receptor tyrosine kinase): Kd 890.0 nM
- ALK (ALK receptor tyrosine kinase): Kd 670.0 nM
- BMPR1B (bone morphogenetic protein receptor type 1B): Kd 450.0 nM
- CAMKK1 (calcium/calmodulin dependent protein kinase kinase 1): Kd 79.0 nM
- CAMKK2 (calcium/calmodulin dependent protein kinase kinase 2): Kd 430.0 nM
- CDK13 (cyclin dependent kinase 13): Kd 430.0 nM
- CDK14 (cyclin dependent kinase 14): Kd 110.0 nM
- CDK15 (cyclin dependent kinase 15): Kd 330.0 nM
- CDK16 (cyclin dependent kinase 16): Kd 440.0 nM
- CDK17 (cyclin dependent kinase 17): Kd 480.0 nM
- CDK19 (cyclin dependent kinase 19): Kd 57.0 nM
- CDK2 (cyclin dependent kinase 2): Kd 550.0 nM
- CDK3 (cyclin dependent kinase 3): Kd 410.0 nM
- CDK4 (cyclin dependent kinase 4): Kd 3.3 nM; Kd 9.0 nM
- CDK5 (cyclin dependent kinase 5): Kd 110.0 nM
- CDK7 (cyclin dependent kinase 7): Kd 23.0 nM
- CDK8 (cyclin dependent kinase 8): Kd 120.0 nM
- CDK9 (cyclin dependent kinase 9): Kd 6.4 nM
- CDKL5 (cyclin dependent kinase like 5): Kd 7.1 nM
- CILK1 (ciliogenesis associated kinase 1): Kd 0.69 nM
- CIT (citron rho-interacting serine/threonine kinase): Kd 110.0 nM
- DMPK (DM1 protein kinase): Kd 650.0 nM
- DYRK1A (dual specificity tyrosine phosphorylation regulated kinase 1A): Kd 77.0 nM
- DYRK1B (dual specificity tyrosine phosphorylation regulated kinase 1B): Kd 84.0 nM
- EGFR (epidermal growth factor receptor): Kd 520.0 nM; Kd 750.0 nM
- EIF2AK1 (eukaryotic translation initiation factor 2 alpha kinase 1): Kd 870.0 nM
- GAK (cyclin G associated kinase): Kd 370.0 nM
- GRK1 (G protein-coupled receptor kinase 1): Kd 650.0 nM
- GRK7 (G protein-coupled receptor kinase 7): Kd 980.0 nM
- GSK3B (glycogen synthase kinase 3 beta): Kd 730.0 nM
- IRAK1 (interleukin 1 receptor associated kinase 1): Kd 540.0 nM
- LRRK2 (leucine rich repeat kinase 2): Kd 1000.0 nM
- MAK (male germ cell associated kinase): Kd 28.0 nM
- MAP2K5 (mitogen-activated protein kinase kinase 5): Kd 180.0 nM
- MAP4K2 (mitogen-activated protein kinase kinase kinase kinase 2): Kd 89.0 nM
- MAPK15 (mitogen-activated protein kinase 15): Kd 330.0 nM
- MAPK7 (mitogen-activated protein kinase 7): Kd 620.0 nM
- PIM1 (Pim-1 proto-oncogene, serine/threonine kinase): Kd 560.0 nM
- PIM2 (Pim-2 proto-oncogene, serine/threonine kinase): Kd 770.0 nM
- PIM3 (Pim-3 proto-oncogene, serine/threonine kinase): Kd 600.0 nM
- PIP4K2C (phosphatidylinositol-5-phosphate 4-kinase type 2 gamma): Kd 870.0 nM
- PRKCD (protein kinase C delta): Kd 590.0 nM
- PRKCE (protein kinase C epsilon): Kd 380.0 nM
- PRKCH (protein kinase C eta): Kd 350.0 nM
- PRKCQ (protein kinase C theta): Kd 350.0 nM
- PRKD1 (protein kinase D1): Kd 520.0 nM
- PRKD3 (protein kinase D3): Kd 170.0 nM
- RPS6KA1 (ribosomal protein S6 kinase A1): Kd 720.0 nM
- RPS6KA3 (ribosomal protein S6 kinase A3): Kd 1000.0 nM
- RPS6KA6 (ribosomal protein S6 kinase A6): Kd 800.0 nM
- STK35 (serine/threonine kinase 35): Kd 450.0 nM
- TAOK1 (TAO kinase 1): Kd 140.0 nM
- TAOK2 (TAO kinase 2): Kd 250.0 nM
- TAOK3 (TAO kinase 3): Kd 99.0 nM
- TBK1 (TANK binding kinase 1): Kd 470.0 nM
- TNNI3K (TNNI3 interacting kinase): Kd 55.0 nM
- TYK2 (tyrosine kinase 2): Kd 180.0 nM; Kd 35.0 nM
- ULK2 (unc-51 like autophagy activating kinase 2): Kd 470.0 nM
- VRK2 (VRK serine/threonine kinase 2): Kd 63.0 nM
